Organism: Mus musculus (genes given as human orthologs)
Source: Harmonizome dataset MPO Gene-Phenotype Associations
Set type: phenotype
Association: gene-phenotype associations from phenotyping studies of knockout mice
Measurement: association by various assays depending on phenotype

Genes (96):
RC3H1, IL6R, ZC3H12A, CLIC4, HNRNPD, SLAMF6, PRKCE, IL10RA, ENPP2, MAPKAPK2, THBD, IL10, LAT2, IL22, C3, TRAF2, CAV1, PRF1, STX11, CCL13, SH3BP2, S100A9, IL27RA, OSMR, IRAK4,
TICAM1, F3, UNC93B1, TP53, RAB27A, TNFRSF1A, MSTN, PELI1, NFKBIB, IFIT2, BBS12, LTA, TNF, MIF, TRADD, FFAR2, CD44, PILRB, SRA1, TBK1, NFE2L2, CD14, EGR1, NFIL3, MERTK,
APBA3, SIRT3, PARG, LIF, NCOA3, ASH1L, IRF5, FOS, LEP, FOXP3, DUSP1, IFNGR1, CD19, FOXO1, ARRB2, LDLR, MAVS, LGMN, SIGLEC1, NLRC3, BRD2, PCSK1, SARM1, TBC1D23, HCK,
ITGAL, PARP1, RAMP1, MYD88, STAT6, IRAK2, ARID5A, FLT3, TLR2, TNFRSF1B, NOD2, FOXN1, NPY1R, FASLG, MEFV, NFKBIA, TIPE2, ADAM17, RHBDF2, IL18, NLRP3

Set: abnormal circulating tumor necrosis factor level
anomaly in the amount in the blood of a serum glycoprotein produced by activated macrophages and NK cells and involved in initiating local inflammatory responses, particularly by its action on the endothelium of local blood vessels; its actions result in increased vascular permeability and induction of expression of adhesion molecules on the endothelium (Mammalian Phenotype Ontology, MP_0008552)
Link: http://www.informatics.jax.org/searches/Phat.cgi?id=MP:0008552
